Organism: Homo sapiens
Source: Harmonizome dataset Pathway Commons Protein-Protein Interactions
Set type: interacting protein
Association: protein-protein associations from low-throughput or high-throughput protein-protein interaction data
Measurement: association by data aggregation

Genes (654):
AIMP2, LSM2, DAP3, HMGB2, SNRPD3, CPSF2, KHSRP, EIF4G1, POP5, DRG1, PRKCI, LUC7L3, GTF2E2, ZC3H4, PUS7L, STRAP, NOP16, BYSL, CALD1, HNRNPAB, ATAD3A, GEMIN5, NARS2, EIF3L, HARS2,
ALKBH5, H1-2, PTCD1, TSN, ZNF787, YTHDF3, TRMT61A, CPSF7, YBX1, LONP1, ASF1A, HADHB, PTBP1, TXNL4A, IK, LUC7L, CAPRIN1, RPS9, PRPF3, FUBP3, NSRP1, GPHN, MRPL48, EIF3I, MRPL11,
TARDBP, TRIM25, DHX38, SNRNP200, GAR1, RPL19, MARCKS, HNF4A, NPY1R, PABPC1, NAA38, RBM22, CPSF1, RRP12, SRSF2, ZC3HAV1, PRMT1, DAZAP1, RTCB, HNRNPA0, EIF4B, NOP53, GVINP1, EIF2AK2, MPG,
RPL37, SRSF7, CMYA5, MRPS23, QARS, FMR1, PRPF19, PES1, MOGS, HNRNPUL1, CELF2, RPS13, SND1, MRPS34, KCTD12, HNRNPH1, ERI1, LRPPRC, PLEC, H1-5, DDX6, RPS2, CHD3, TRIM28, NME4,
POLR2B, SREK1, EIF3M, USP4, PFDN4, SNRPA1, MRPS2, SNRNP70, YBX3, SRP14, RPS25, MRPS12, HNRNPUL2, RPL36A, SART3, HNRNPL, PEG10, XRCC6, HNRNPLL, RUVBL1, ABT1, USP7, SCAF11, DDX1, MRPS9,
NUFIP2, DECR1, PRP4K, FUBP1, LSG1, RAVER1, EFTUD2, DCP1A, HNRNPA2B1, ZRANB2, DNAJC9, DHX37, NOP56, HNRNPH3, TACC1, RFC5, SYNCRIP, DIS3, MRPS11, SEPTIN2, ATP5F1D, THUMPD1, LARP4B, HNRNPM, GTPBP10,
SRSF3, IGF2BP2, SYMPK, HEXIM2, EHHADH, PTBP3, KARS1, PRPF4, RPLP2, RPL7A, PFKM, MARCKSL1, PUF60, IGF2BP3, HSD17B4, ANXA2, HSP90AA1, DDX42, GTF2B, EIF3K, PECR, KCNAB2, RPL32, RBM12, U2AF2,
SNRNP40, CSTF3, RBM15, KPNB1, NPLOC4, RBM3, POLD1, MED1, SF1, POLR2H, FKBP4, RPL6, HNRNPU, RPS4X, TFB2M, RPL35, MTREX, PFDN1, EIF3G, CNP, HSPA8, RPL22, NMT1, CDC42, PRRC2C,
DHX16, EIF3C, EIF3B, MCM3, SSBP1, MAP1S, SF3A1, DARS2, LSM1, GRWD1, MRPS28, RPS7, MSI2, EIF3A, NPM1, STAU1, LDB1, LRRC47, RPS10, ZFP91, RPS15A, EDC3, PRPF31, ERH, YTHDF2,
ATIC, RASAL3, MEPCE, SRSF4, RBM42, HNRNPDL, DHX15, HNRNPR, SNRNP27, RSL1D1, ABCF1, SNRPD1, AHSA1, LRRC59, CHORDC1, AHNAK, RPS26, TRMT2A, NUCLEOLIN, EIF4H, SLC1A3, POLR3C, TJP2, METTL1, RPL21,
FXR1, DUS3L, IARS1, PFDN6, EIF4E2, HSPA1B, PCBP1, DHX9, DDX54, IQGAP1, RBM19, G3BP2, N4BP2L2, IMP3, SRRT, EPHA2, ZSCAN26, LDHA, SF3B4, EIF3F, PRPF6, IFI16, NXF1, MRM1, HTATSF1,
MPO, EMG1, CDC37, ZC3H15, SMU1, CRYZ, GAPDH, LUC7L2, G3BP1, POLR2C, SOX15, NME2, RBM14, HSP90AB1, CTNND1, TRA2B, SFPQ, RFX5, RARS2, HPSE, NOB1, TIAL1, TUFM, VBP1, GTPBP1,
RPL5, SRSF5, TRIM29, PEG3, LARS1, NOA1, ADD1, CCAR1, FHOD1, GUF1, PPIL4, HARS1, EXOSC6, PRKDC, CPSF3, CKAP5, AQR, DDX17, FASTKD2, FIP1L1, ILF2, LDHB, EIF3E, LSM4, HSDL2,
DHX8, S100A10, LARP1, API5, RTRAF, MAP4, LSM14A, NOLC1, LIN7C, PUS1, RPS29, MYH13, RPP30, RPL23, LSM3, CSTF1, TUT1, SDAD1, PKP3, DDX5, FUS, MAP4K4, DDX56, SYNE1, HACD3,
LAD1, CCDC88C, PRRC2A, CRYBG1, GPKOW, BCLAF1, DDX50, RPS3A, KHDRBS1, PPIH, RPS14, RPS12, CACYBP, ASCC3, RNASEH1, CSTF2, PTCD3, GTF2I, TP53, RFC4, ARHGEF2, HDLBP, RPS11, SGPL1, RTCA,
RPS23, SLIRP, EPB41L2, MYBBP1A, POLR2A, RPL26, ZCCHC8, GLMN, DDX18, PNN, RFC1, MSH2, TJP1, FBL, TBL2, U2AF1, POP4, TFPI, DDX3X, RPS28, RAMAC, XRCC1, TOP1, NELFE, LSM6,
RARS1, ATP5PB, NFATC2IP, RPN1, THRAP3, POLR2I, PABPN1, TUBB, NOC4L, SMARCAL1, RPS17, RBM26, RASSF5, H4C6, RXRB, DKC1, PCBP2, RRP15, XRN2, A1CF, MRPS14, SLC25A3, UPF1, TAF15, PARP1,
RFC3, ILF3, QKI, NRF1, SNRPB2, MGME1, SRSF1, TRMT112, PTGES3, MRPS31, SMARCC1, PBXIP1, PABPC4, SRSF11, LIN28B, RMP64, RANBP2, HMGB3, NSUN2, CMSS1, RPS24, HMGB1, CPSF6, HNRNPD, EEF1E1,
SNRPC, RPL3, TSLIG3B, UBC, RPS18, SRP9, KDM5B, AKAP7, DPY30, HKDC1, SERBP1, SUPT5H, NELFB, EXOSC5, SSB, UHRF1, ATP5F1C, CDC5L, CFAP410, POLR2E, SMN2, EDC4, MTHFD1, HNRNPK, RPL24,
ESF1, CAVIN1, SRPRB, MTHFD1L, PPP1CA, XRCC5, EIF3H, FN1, MRPS27, NUSAP1, LSM5, CKAP4, ISY1, H3-3A, TSLIG3A, RPL27A, XAB2, MRPS18B, EIF2S3, CHCHD1, TSLIG2, EIF3D, DDX23, LARP4, YARS2,
EIF2S1, DDX21, SF3A3, COBLL1, UBAP2L, FGFBP1, USP10, ASPH, EXOSC4, PUS7, HNRNPF, TRMT61B, EIF2S2, RPS27, CIRBP, POLR3A, H1-0, SF3B2, RPS8, MCM5, MICU1, SEPTIN9, RPL8, PLK1, DCP2,
SMURF2, SAFB2, NOP9, SRBD1, DDX55, ADSL, MRPS35, GEMIN2, LYZ, SRSF9, AUH, C19orf53, SRSF6, SUB1, EPB41L1, H1-10, RPL26L1, TARS2, TXN, CAMK2G, DARS1, RFC2, SF3B3, SART1, HNRNPA3,
PPP1R10, CSDE1, DNAH1, C1QBP, DDX47, PDF, U2SURP, SPATS2L, TFAM, RNMT, WDR44, RPL38, SUPT4H1, ADD3, PRPF8, BUD23, POLD2, RPF2, FEN1, TOX4, RPS3, RPL23A, CWF19L1, SF3A2, POLRMT,
PIP4K2A, EPRS1, PNO1, IGF2BP1, RPL31, MATR3, NUDT21, PSPC1, SUGT1, NONO, DHRS2, SF3B5, ALYREF, USP19, TMEM214, NARS1, XRN1, MTDH, GRB7, RPL17, TRMT6, DDX39B, PATL1, RBM27, DECR2,
COLGALT1, RPS6, DCP1B, BUD31, HEXIM1, PGD, ACLY, RPP38, LIG3, ELAVL1, YWHAE, POLDIP3, CELF1, ATP5PO, DDX3Y, DDX46, RBM39, HNRNPA1, EML4, ZBTB8B, NOP14, RECQL, MARS1, DTYMK, H1-4,
SHMT2, EXOSC8, HSPA9, ATXN2L, PFDN5, MRPS18C, GTF2E1, FRG1, SNRPF, RBMX, CPT1A, RPL27, H1-3, SF3B1, COL17A1, DBR1, SNRPD2, RPS4Y2, MRPL40, POLD3, MPHOSPH10, POLR1C, TIA1, AIMP1, USP39,
EWSR1, MSH6, LSM14B, KPNA2

Gene set: LSM7
LSM7 homolog, U6 small nuclear RNA associated (S. cerevisiae). Sm-like proteins were identified in a variety of organisms based on sequence homology with the Sm protein family (see SNRPD2; MIM 601061). Sm-like proteins contain the Sm sequence motif, which consists of 2 regions separated by a linker of variable length that folds as a loop. The Sm-like proteins are thought to form a stable heteromer present in tri-snRNP particles, which are important for pre-mRNA splicing.[supplied by OMIM, Apr 2004] (NCBI Entrez Gene Database, 51690)
Link: http://www.ncbi.nlm.nih.gov/gene/51690
